abnormal eosinophil differentiation
Mus musculus, Mouse Genome Informatics, Mammalian Phenotype annotations of single-gene genotypes

atypical production of or inability to produce the immature or mature forms of a granular leukocyte with a nucleus that usually has two lobes connected by one or more slender threads of chromatin, and cytoplasm containing coarse, round granules that are uniform in size and which can be stained by the dye eosin and is involved in clearance of parasitic infections and in allergic reactions

Identifier: MP:0002443
Synonyms: abnormal eosinocyte differentiation; abnormal eosinophil development; abnormal eosinophilic leucocyte differentiation; abnormal eosinophilic leukocyte differentiation; abnormal polymorphonuclear leucocyte differentiation; abnormal polymorphonuclear leukocyte differentiation
Parent terms: is a abnormal eosinophil morphology; is a abnormal granulocyte differentiation

Genes whose perturbation gives this phenotype (2):
- Cebpe (CCAAT/enhancer binding protein epsilon): Cebpe<tm1Kgx>/Cebpe<tm1Kgx> PMID:9371821
- Siglecf (sialic acid binding Ig-like lectin F): Siglecf<tm1.2Avrk>/Siglecf<tm1.2Avrk> PMID:17272508
